HDLM2 (part 2 of 2)
Homo sapiens, Harmonizome dataset CCLE Cell Line Gene CNV Profiles

Set type: cell line
Association: gene-cell line associations by copy number variation of gene across cell lines
Measurement: copy number variation by microarray

Low copy number, continued:
KXD1, CRLF1, ELL, SLC16A6, PPM1D, TMEM161A, NR2C2AP, RFXANK, SUGP2, MEF2B, HAPLN4, NCAN, TM6SF2, BORCS8, BORCS8-MEF2B, CCNYL1, MIR4775, FZD5, METTL21A, CRYGB, CRYGC, CRYGD, PLEKHM3, IDH1-AS1, IDH1,
CRYGA, ITGB5, DBNDD2, FAM117B, FLT1, LOC200726, ADAM23, EEF1B2, SNORA41, SNORD51, STK32B, RFNG, FASN, MTNAP1, SECTM1, MIR3130-1, MIR3130-2, MYO15B, SLC16A3, DLGAP4, CSNK1D, ITGB4, CDC42EP4, DDHD1, SYS1-DBNDD2,
LYNX1, LY6D, MYOZ2, CLEC16A, PARP15, PARP14, DTX3L, ANKRD18DP, LMLN, DRC9, RPL35A, SV2B, SNAI1, KCNJ16, SENP5, LINS1, ALDH1A3, ASB7, MYBL2, L3MBTL1, CSH2, ICOS, CTLA4, GTSF1L, MFAP3,
RPS2P32, RNF168, UBXN7, SMCO1, MALSU1, NRROS, WDR53, CEP19, PIGX, FBXO45, GPNMB, RPN2, SNORD93, TOMM7, IL6, NUP42, KCNJ2, LOC100506178, LAMB4, SAP30L, ATP9A, HAND1, MIR3141, ZNF268, NNAT,
BLCAP, MANBAL, GHRH, CTNNBL1, PPP1R16B, LOC339568, SLC32A1, ACTR5, TOX2, LSM5, LOC100130673, TARS3, RP9, RP9P, CMKLR2, MPP4, NT5C3A, PLCG1, EMILIN3, LPIN3, MAFB, MIR550A2, MIR550B2, LINC00997, ZNRF2P1,
GH2, SLC12A8, KBTBD2, KLHL26, GOLGB1, IQCB1, CD86, KPNA1, WDR5B, FAM162A, CRTC1, CERS1, GDF1, LINC00511, ARMC6, CATSPERT, CREB1, FASTKD2, FKBP9, ZNF605, PCYT1A, TM4SF19, DYNLT2B, TM4SF19-DYNLT2B, GPR141,
MIR1200, SFRP4, EPDR1, STARD3NL, AOAH-IT1, NDUFS1, GCSHP3, NRP2, PGS1, CYTH1, MDH1B, OR4F15, OR4F6, CBX3, NFE2L3, HNRNPA2B1, BDH1, OGFOD3, PDIA5, FYTTD1, SUMO1, MIR4797, DLG1-AS1, LOC401324, SRSF6,
ABLIM3, LOC100507472, PTH2R, IFT52, TBC1D23, TOMM70, LNP1, FLACC1, FAM114A2, IL21R, CLK2P1, CCDC126, FAM221A, EEPD1, CNOT8, HYCC1, NECTIN3-AS1, CD200R1L, GTPBP8, ZBED2, CD200R1, RMP64, CCDC80, SLC35A5, TAGLN3,
MIR567, C3orf52, SLC9C1, GCSAM, TMPRSS7, GAP43, DRD3, ZNF80, QTRT2, CFAP44-AS1, SRC, LINC00636, RETNLB, FZD7, SNX10, CRHR2, GARS1, LOC401320, MIR550A1, GGCT, MIR550B1, ZNRF2, DKFZP586I1420, AQP1, INMT,
ALS2, ZHX3, TOP1, LBP, PIKFYVE, DPY19L1P1, MIX23, HOXA10, HOXA7, HOXA6, HOXA5, HOXA4, HOXA3, HOXA2, HOXA1, HOXA9, HOTAIRM1, HOXA10-HOXA9, HOXA-AS3, MIR196B, HOXA10-AS, SKAP2, LINC02860, PRR15, TRIL,
EAF2, CSTA, SLC15A2, PARP9, ILDR1, CASR, OR4F13P, SPATA41, MIPEPP3, RABL3, NDUFB4, HGD, LRRC58, MIR198, ZDBF2, STXBP5L, ARSG, CYP20A1, NDUFA13, YJEFN3, CILP2, TSSK6, IGF2BP3, SLC25A42, ARHGAP40,
HERPUD2, SUGP1, LOC100507443, C2orf80, CPO, TEX55, COX17, NR1I2, CFAP91, UPK1B, B4GALT4, PGAM5, NME8, AOAH, MATCAP2, INO80D, FKBP14, MTURN, KIAA0087, MIR148A, C15orf32, MIR550A3, USP53, MIR922, LOC100287846,
ARGFX, BRIP1, LRCH3, ZNF300, GPX3, CYCS, ZNF300P1, DLG1, SPINT4, TBX20, MIR3612, FOXK2, DPY19L1, PAK2, GPR156, ADCY5, SELENOS, GTF3C1, SNRPA1, MYLK, SLC15A4, NIT2, TMEM45A, FAXDC2, TRA2A,
GSDME, STK31, PALS2, GEMIN5, NECTIN3, PLCXD2, ABHD10, MIR4796, MIR568, TIGIT, MIR4446, SPICE1, SIDT1, NAA50, USF3, ATP6V1A, MIR4648, BRAT1, LFNG, RBL1, LINC00635, AMZ1, HHLA2, BBX, CCDC54,
TRAT1, CIP2A, NOD1, AVL9, INMT-MINDY4, MINDY4, DCUN1D4, CD96, SPATA18, SGCB, LRRC66, KIF4B, MRPL22, NFATC2, LOC100506497, HCLS1, SRD5A3-AS1, SRD5A3, TTC23, UPF1, FAM174B, ABI2, NPVF, LOC220729, MAU2,
LINC00293, MIR2355, BTLA, NEUROD6, POPDC2, ANLN, LINC00469, SLC36A2, MELTF, MELTF-AS1, CCDC69, GM2A, PHACTR3, BAIAP2, PLEKHA8, WIPF3, DPY19L2P3, ZNRF2P2, ST8SIA2, PHLDB2, CERS3, DNM1P46, FN3K, FN3KRP, DZIP3,
RUBCN, TMEM165, TNIP1, NARF, RAB40B, RAPH1, SPOCK1, MIR21, KLHL7-DT, NPY, KLHL7, OCIAD2, ITPRID1, GHRHR, PPP1R17, ZDHHC23, ZBTB20-AS1, CCDC191, CHST12, CD200, TSLIG3B, IFT57, RASGRP1, LINC02694, DPY19L2P1,
LINC00882, HAR1A, HAR1B, VPS33B, TTYH3, CD47, OSBPL3, CEP83, CSH1, USP46, LYSMD4, LNX1-AS1, LRRC28, ANKLE2, PDCL2, NMU, RASL11B, UCHL1, LPAR2, GMIP, PBX4, PHOX2B, DCAF4L1, NSUN7, MEF2A,
SLC30A9, ZNF682, IGSF11-AS1, SHISA3, LOC441204, GSK3B, CD80, TMEM39A, TIMMDC1, POGLUT1, ADPRH, ATOX1, SLC36A1, TMEM196, POLR1F, MIR3146, SCRN1, FNBP1, PDS5A, LOC401127, LIAS, UGDH, FERD3L, TWIST1, NTSR1,
APAF1, SNAI2, MIR155, LINC00515, CFAP44, CYBC1, ZNF750, HEXD, LINC00924, WFDC8, CLOCK, WDR45B, CHSY1, JAZF1-AS1, MRPL39, TARP, FSTL1, GNA12, HOXA13, HOXA11, HOXA11-AS, HOTTIP, EVX1, ALKAL1, ERVMER34-1,
LINC01618, CEBPD, PXMP2, ATG3, UBE2V2, NPBWR1, MYH15, MIR4802, IKBIP, MORC1, CHRNA9, RPL23P8, ADCYAP1R1, HAVCR1, HAVCR2, TIMD4, GARIN3, MED7, SLC10A4, GOLGA3, LINC00930, RPL21P44, SP4, POLQ, RNU6-35P,
TAX1BP1, MIR4449, SNORA26, DANCR, TMEM33, TEX2, GTF2E1, OCM, AEN, MIR1179, MIR3529, MIR7-2, ATP13A1, BEND4, ZNF101, BMPR2, PPP1R2B, LINC00663, CEP112, AGBL1-AS1, KLHL25, MIR1276, BMPER, PLA1A, PRPS1L1,
SPARC, CLXN, CHFR, IGSF11, KDM6A, CCDC134, LOC344967, MCM4, WDR19, RPL9, SEC14L1, LETR1, RFC1, MIR33A, ZNF253, LINC00158, MIR155HG, SEPTIN3, SYNPO2, PPDPFL, G3BP1, LINC00507, HACD2, CPVL, ELFN1,
SMIM45, TBCD, SHISA8, SREBF2, CENPM, MRM2, NUDT1, TMEM120B, RHOF, SP8, FAM20A, MGAT5B, LNX1-AS2, RNF216-IT1, BOC, INTS1, PSMG3, TFAMP1, PSMG3-AS1, MAFK, TMEM184A, FIP1L1, NR2F2, MIR1469, NIPAL4,
ZDHHC4, CHIC2, FNDC9, INTS15, ZNF853, CEP135, CRACD, SYNM, PDGFRA, WBP2NL, LINC00052, NTRK3-AS1, MRPS11, MRPL46, DET1, ISG20, PCMTD1, UNCX, SEPTIN7, COXFA4, CCDC57, GUF1, YIPF7, KLF3-AS1, ACTB,
FSCN1, MIR589, FBXL18, ARHGAP31, RHOH, CWH43, KLHL5, SMIM14, SLAIN2, CHGB, KLB, UGDH-AS1, LOC643406, ZNF506, ZNF93, OCIAD1, PROKR2, PCNA, PCNA-AS1, TMEM230, GRID2IP, PGPEP1L, FAM220A, RAC1, KDELR2,
MIR4655, PMS2CL, RPTOR, SDK2, PTTG2, SGK2, HIBADH, SNX8, GGTLC1, CST13P, CST8, AIMP2, USP42, GRIA1, PER3P1, TRMT6, CSTL1, NXT1, SAP30L-AS1, COLEC12, MICALL2, CST4, CST9, CST3, CST2,
NMUR2, LOC641367, ZNF100, KLF3, TLR6, MIR574, TLR10, FAM114A1, ITK, TMEM106B, RNF216, NIPAL1, C1GALT1, PPAT, AASDH, PAICS, ARRDC4, GSX2, ARL9, MIR4714, NOA1, POLR2B, SPINK2, LRRK1, MACC1-AS1,
MACC1, ZFAND2A, IL4R, MIR4801, NFXL1, MIR339, CYP2W1, ZNF90, ZAN, WIPI2, COMMD8, EIF2AK1, RNF216P1, RBAKDN, RBAK, RBAK-RBAKDN, GNPDA2, AGR2, AGR3, ANKMY2, SOSTDC1, DNAH17, MYT1, GPCPD1, LINC02393,
AHR, RPA3, RB1CC1, LINC01433, ZNF12, SLC23A2, SLC38A7, BTBD3, ADRA1D, PRNT, PRNP, PRND, BMP2, PGM2, SKIC3, ZNF493, KATNIP, RELL1, NKX2-2, LINC00664, FLJ33581, MGAT4C, FRYL, IQCE, MIR3134,
ARHGAP26, CRLS1, TNFRSF13C, NKX2-4, XRN2, LRRN4, PAX1, CST11, NAPB, GZF1, CD93, SEL1L2, LINC00656, LOC442497, FOXL3-OT1, NDUFAF5, ESF1, RASGRP3, MCM8, GRAMD1C, GOT2, LARP1, ITGB8, CST1, PITPNC1,
SLC29A4, RAPGEF5, FKBP1A, RAD21L1, SIRPD, PMS2, TLR1, DAGLB, SPATA8, VWDE, KDR, CNGA1, CYFIP2, SEC22A, EXOC1, FAM169BP, REST, PHETA2, SMDT1, NAGA, CLEC18C, APBB2, COX19, ARL4A, CYP2D6,
CYP2D7, SHLD1, HOPX, FLJ44511, PDGFA, LOC642366, ISL1, SDCBP2-AS1, FKBP1A-SDCBP2, SDCBP2, HAO1, MIR1270, TMX4, CORIN, NSFL1C, SIRPB2, ZNF486, MEOX2, MEI1, LINC00658, OGFRP1, TCF20, SEMA5B, SNAP25, ANKEF1,
LAMP5, CYTH3, SNORA50A, SNORA46, N4BP2, GABRA4, ZNF708, ZNF430, ISM1-AS1, SETD6, NDRG4, GINS3, LOC100131257, FAM81B, DDX19B, THBD, SSTR4, NQO1, NOB1, MIR1538, CST9L, NCOR1P1, ZFP1, GABRG1, ZNRF1,
MLKL, LDHD, MIR3192, POLR3F, RBBP9, SEC23B, SMIM26, TMEM74B, GUCA1C, LNX1, ZNF43, SNPH, PSMF1, LOC100134868, ZAR1, MIR103B2, MIR103A2, PANK2, CCL22, ARL2BP, LOC644145, CARD11, NDUFA6, TGM6, ZNF343,
SNORD119, SNRPB, MARVELD3, ZNF821, GPR146, IST1, ATXN1L, SNORA70D, PHLPP2, SNORD71, TAT, SCIN, GATAD2A, MIR1292, NOP56, SNORD86, SNORD57, SNORA51, SNORD110, SNORD56, CPXM1, C20orf141, PCED1A, TMEM239, DDRGK1,
SLC4A11, FASTKD5, UBOX5-AS1, UBOX5, AVP, OXT, MRPS26, GNRH2, MIR663A, MIR663AHG, UBE2K, ATP10D, PRKAR1B, DNAAF5, GLRA1, RADIL, PAPOLB, AP5Z1, MIR4656, OPRK1, MIOS, PSMD7, GFRA4, PSME3IP1, RSPRY1,
FAM110A, LRRC72, PDYN, MKKS, CDS2, PRSS54, ZNF714, ZNF431, ZNF85, EDC4, NRN1L, ARAP2, TNRC18, CST7, ZNF738, HSF4, MATCAP1, NOL3, FBXL8, EXOC3L1, ISM1, FBXL9P, TMEM208, ELMO3, E2F4,
MIR328, FHOD1, SLC9A5, PLEKHG4, TPPP3, COQ9, POLR2C, CCDC102A, DOK4, ADGRG1, ADGRG5, CCL17, CIAPIN1, CST5, GABARAPL2, LINC01432, MIR138-2, SPMAP2L, SMG1P7, GLCCI1, KIZ, EXOSC6, CHST4, ZNF19, ZNF23,
VPS4A, LOC100506083, TMED6, NIP7, COG8, PDF, DDX19A, LOC339593, ZNF626, LINC00261, TERF2, LOC284788, NFAT5, CHST5, GABRA2, RFWD3, MIR4719, GGT7, COX7B2, FA2H, TASP1, FCSK, ST3GAL2, DZANK1, LINC00851,
KAT14, ZNF133, PET117, JAG1, FAM182B, FAM20C, SNORD111, SCP2D1, SNORD111B, COG4, LOC100270804, LINC00652, C20orf202, ZNF208, SF3B3, LOC100506172, NR2F1, MIR2277, HCCAT5, ACSS1, ATP8A1, SLC12A4, DPEP3, CTRL, PSMB10,
LCAT, PRKDC, ADAM19, PARP8, GET4, SUN1, FBXO40, SPEF1, CENPB, NDUFA6-DT, AP1G1, LZTS3, ITPA, VPS16, ADAP1, TERB1, DYNC1LI2, NAE1, CA7, KCTD19, SGCD, LRRC36, CIAO2B, CES4A, PDP2,
CDH16, RRAD, KATNB1, PELO, SNX13, MMD2, ADAM33, FERMT1, MCTP2, ENKD1, C16orf86, ZNF98, ZNF729, ZNF492, GOLGA2P9, THAP11, NUTF2, SLC36A3, SMOX, CPNE2, CMTR2, ZNF676, USB1, ZNF319, MMP15,
CFAP263, CSNK2A2, CFAP20, OTOR, SNRPB2, ADGRG3, HSD11B2, AGRP, ZDHHC1, RNU12, TRADD, B3GNT9, ATP5MGL, CYB5R3, APOOP5, CX3CL1, TERF2IP, A4GALT, KARS1, MT3, MT4, BBS2, MT2A, MT1L, MT1M,
MT1E, MT1A, MT1DP, MT1JP, MT1F, MT1B, MT1X, MT1H, MT1G, MT1IP, SLC12A3, ADAT1, HERPUD1, AARS1, CDC25B, NAA20, AP5S1, CYB5B, RNF24, MGME1, OVOL2, SCP2D1-AS1, NANP, MON1B, ESRP2,
NFATC3, NINL, ZNF337, VSX1, GALNT10, LOC284798, APMAP, NPSR1, ENTPD6, ZNF724, PSKH1, DPEP2, PLA2G15, GLG1, IGFBP7, CDH5, LINC00920, BEAN1, ADISSP, TGM3, ATRN, IDH3B, DNAAF9, EBF4, FST,
NDUFS4, MIR140, CES3, PHAF1, CBFB, RNF138P1, JAZF1, FOXK1, DRC7, HSPB3, ITGA2, SNX18, SPIDR, ESM1, GZMA, GZMK, SIGLEC1, RIPOR1, ACD, PARD6A, DHX29, MCIDAS, CCNO, MIR449C, MIR449B,
MIR449A, GPX8, GFOD2, TSPAN13, CENPT, SLC52A3, LOC100289473, SIRPA, TCF15, SRXN1, STK35, NLRC5, TMEM170A, ATP6V0D1, MIR1972-2, MIR1972-1, IL34, GPER1, ZNF91, NWD2, POLDIP3, CNOT1, INSM1, STEAP1B, SNAP25-AS1,
GMEB2, AMFR, NUDT21, OGFOD1, SNORD17, SNX5, MIR3935, GNAO1-AS1, LOC283856, GNAO1, CHTF8, CRNKL1, HAS3, SNTB2, FOXA2, RIN2, WDR59, CTRB1, CTRB2, FAM182A, LOC100130264, SMIM20, ICA1, NR2F1-AS1, GINS1,
NUDT7, ZNF728, SLC7A6, DDX28, TXK, QTGAL, ARFGAP3, NTRK3, TK2, CMTM2, CMTM3, SIRPG, MTREX, CKLF, CMTM1, CMTM4, CKLF-CMTM1, ST18, HSPA12B, EIF3B, DHODH, PTPRA, MIR5687, ANXA6, CRPPA-AS1,
AMPH, CDC20B, CARMIL2, POLE, RANBP10, TSNAXIP1, PHF14, CSNK2A1, TBC1D16, RASSF2, PAK5, CLEC3A, MIR581, MTSS2, MIR9-3HG, TBC1D1, TMEM98, BFSP1, DSTN, RBM47, NUP93, GABRB1, ZNF99, UTP4, PGCKA1,
BZW2, TMEM231, SLC34A2, SLX4IP, SOD3, MIR573, SYCE1L, ABHD12, TMEM156, ZNF890P, FLRT3, ANAPC4, SEPSECS, PYGB, SLC7A6OS, SMPD3, DUS2, MIR548AE2, CCL15, CCL16, CCL18, CCL23, CCL3, TMC2, PMFBP1,
PLPP1, IL31RA, DDX4, PKD1L3, NLE1, RAD51D, FNDC8, SLC35G3, UNC45B, SLFN14, PEX12, SNORD7, SLFN12L, KIT, SPMIP8, CLEC18A, SLIT2-IT1, CTCF, DYTN, ANGPT4, POU5F2, ZNF815P, CNGB1, CDH4, ADAMTS18,
ACTBL2, CFDP1, NRSN2, RBPJ, SCRT2, CCL11, CCL8, CES2, CCL2, UBE2MP1, CAPNS2, RALGAPA2, BANF2, CREB5, RRBP1, PCSK2, LINC01270, ANKRD55, ETV1, VAC14-AS1, SEL1L3, MIR4275, CHD6, TANGO6, ZCCHC4,
PI4K2B, SEPSECS-DT, PLLP, SRP72, LYZL6, CCL5, HEATR9, CCL14, CCL15-CCL14, IL6ST, PACRGL, LINC00923, ZNF830, LIG3, CCT6B, RFFL, RAD51L3-RFFL, TMEM132E-DT, COL28A1, MIR632, C17orf75, TAF4, MIR218-1, GRXCR1, TRIB3,
RBCK1, DEFB125, TBC1D20, DEFB129, DEFB128, DEFB132, ZCCHC3, C20orf96, SCFD2, SOX12, SPACA3, AA06, CCL7, SLC6A2, LPCAT2, MIR548W, SPTLC3, ZFP90, MIER3, SETD9, NLRP2, AP2B1, METRNL, PSMD11, CDK5R1,
TSPO, PACSIN2, DTD1, CNTNAP4, TXNL4B, NFKBIA, IGFBP7-AS1, CDH11, RHOT1, ARGFXP2, RDM1, GPBP1, VAT1L, MIR548I1, PLCB4, SLFN5, WWP2, TMEM132E, TTLL1, MCAT, BIK, PARVG, GAS2L2, MMP28, PGBDF,
RASL10B, TAF15, ZNF207, TBC1D19, SLF1, AKAP13, SDR42E1, DHX15, DEFB126, PDXDC2P-NPIPB14P, SERHL, SLFN11, MAF, BLMH, NSRP1, SLC6A4, MIR423, MIR3184, VMP1, CCKAR, RRP7A, MAP3K1, LOC100130476, SLC38A9, TTLL12,
FAM157A, MYO1D, TBC1D29P, DYNLRB2, PRMT7, GLT1D1, LGI2, PNPLA3, GOSR1, DNAJA2, VAC14, STIM2, RTL6, OR4C11, HSD17B2, SIAH1, LOC100507577, ABCC11, CES5A, CDH3, N4BP1, KIF16B, PKDREJ, GTSE1-DT, CDPF1,
TRMU, GTSE1, TMIGD1, IRX6, TG, TTC38, LIMCH1, CALB2, BCL2, TNFAIP3, CCL13, CCL1, CCL4, SH3GL1P2, BCAS3, CFAP61, SAMM50, CPD, UPK3A, NETO2, LINC00207, LINC00229, MIR4762, ITGA1, EFCAB6-AS1,
BCAR1, WNT7B, SLFN12, LOC100505912, CDH1, HDIP1, PPARA, ZBTB46, HDAC9, UMAD1, LOC100129617, PRKCA, CES1P2, MMP2, MYLK3, ORC6, VPS35, NUP50-DT, KIAA0930, MIR1249, CRLF3, RHBDL3, CCDC149, EMB, PCDH7,
LINC00922, LRRC37B, SUZ12, SH3GL1P1, PRR34-AS1, PRR34, LINC00899, LOC730668, KIFC3, GPT2, RIBC2, SMC1B, NPSR1-AS1, EFCAB5, CBLN1, C16orf78, LONP2, SLFN13, ARL15, DEFB127, SLC24A3, NXPH1, MIRLET7A3, MIRLET7B, MIR4763,
CHN2, SYNDIG1, EXD3, ZNF257, HSBP1, LRRC37BP1, MAD1L1, MIR3619, CMC2, CENPN, CLINT1, ABCC12, ANKRD26P1, MPPED1, KLHL36, CHST6, MIR4720, ADGRA3, DGKB, ABCB5, KCNIP4-IT1, NFAM1, C1QTNF7, HSDL1, DNAAF1,
HP, HPR
